Gene set: Hyperpipecolatemia
Species: Homo sapiens
Database: Enrichr library Rare Diseases GeneRIF ARCHS4 Predictions
Set type: genes associated with a disease
Resource: https://www.ncbi.nlm.nih.gov/gene/about-generif

Genes (200):
AADAC, ABCB4, ABCG8, ACAA1, ACADVL, ACO1, ACO2, ACOT12, ACP2, ACSL1, ACSM2A, ACSM5, ACSS2, ADH1A, ADH1B, ADI1, ADIPOR2, AFM, AGXT2, AKR1C4, ALB, ALDH1L1, ALDH2, ALDH3A2, ALDH4A1,
AMBP, ANG, ANGPTL3, ANO6, AOX1, APH1A, APOC1, APOC2, APOC3, APOC4-APOC2, ARG1, ARHGEF10L, ARHGEF11, ASL, ATRN, BAAT, BHMT2, BOK, C1S, C2, C4BPA, C6, C8A, C8B, CERS2,
CES1, CFB, CFHR2, CFHR5, CHMP4B, CLPTM1, CPB2, CRAT, CREG1, CTNNA1, CTSA, CTSD, CTSZ, CYFIP1, CYP27A1, CYP2A6, CYP2C18, CYP2C8, CYP2C9, CYP2D6, CYP2E1, CYP2J2, CYP4A11, CYP4F2, CYP8B1,
DPYS, DUSP3, EHHADH, ENTPD5, EPHX1, ESRRA, F13B, F2, F9, FMO3, GAA, GATM, GBP7, GJB1, GLUD1, GLYAT, GNS, GPT, GRINA, GYS2, H6PD, HAO1, HAO2, HDLBP, HEXB,
HGD, HP, HPD, HPN, HPR, HPX, HRG, HS1BP3, HSD17B6, HSDL2, IL13RA1, ILRUN, INHBC, ITIH1, ITIH4, KIF1C, KNG1, LAMP1, LDHD, MAOB, MAT1A, MFN2, MGAT1, MGAT4B, MGLL,
MTARC2, MTND4P20, NAGLU, NFE2L1, NR1I2, NUCB1, OGDH, ORM1, ORM2, OSGIN1, OTC, P4HB, PAH, PC, PCK2, PCYT2, PEPD, PFKFB3, PGM1, PICALM, PLA2G12B, PLEKHM2, PLG, PON1, POR,
PROC, PROS1, PSAP, PXDC1, RAB20, RAB5C, RBP4, RETSAT, RP4-608O15.3, RXRA, SAA4, SCARB2, SDF4, SEC16B, SELENOP, SERPINA4, SERPINC1, SERPING1, SHMT1, SIRPA, SLC10A1, SLC22A1, SLC22A7, SLC28A1, SLC2A2,
SLC38A3, SLC66A2, SLCO1B1, SPR, SPSB1, SQSTM1, STBD1, STEAP3, TDO2, TJP2, TMBIM1, TMEM127, TMEM63B, TMPRSS6, TMT1A, TNS3, TOLLIP, TOM1, TSKU, TST, UGT1A4, UGT2B15, UGT2B4, UGT2B7, VTN
